GO Biological Process Annotations 2023
Organism: Homo sapiens
Source: Harmonizome
curated annotations of genes with biological processes

IDUA (amino disaccharide catabolic process)
HDAC6 (misfolded protein transport; The directed movement of misfolded proteins in a cell, including the movement of proteins between specific compartments or structures within a cell. (Gene Ontology, GO_0070843))
DRD3 (musculoskeletal movement, spinal reflex action; Involuntary movement caused by the application of a stimulus to an organism and a subsequent movement. The signal processing of this movement takes place in the spinal cord. (Gene Ontology, GO_0050883))
GSK3A, GSK3B, MT2A, SH2B3 (response to interleukin-3; Any process that results in a change in state or activity of a cell or an organism (in terms of movement, secretion, enzyme production, gene expression, etc.) as a result of an interleukin-3 stimulus. (Gene Ontology, GO_0036015))
NEK2 (negative regulation of centriole-centriole cohesion; Any process that stops, prevents or reduces the frequency, rate or extent of centriole-centriole cohesion. (Gene Ontology, GO_1903126))
ADGRV1, WHRN, MYO7A, PDZD7, USH2A (mechanoreceptor differentiation; The process in which a relatively unspecialized cell acquires specialized features of a mechanoreceptor, a cell specialized to transduce mechanical stimuli and relay that information centrally in the nervous system. (Gene Ontology, GO_0042490))
ITGAM, ITGB2 (negative regulation of dopamine metabolic process; Any process that stops, prevents, or reduces the frequency, rate or extent of the chemical reactions and pathways involving dopamine. (Gene Ontology, GO_0045963))
AASDHPPT, AASS (lysine biosynthetic process via aminoadipic acid)
ISG15 (regulation of protein oligomerization; Any process that modulates the frequency, rate or extent of protein oligomerization. (Gene Ontology, GO_0032459))
ZBTB1 (regulation of pro-T cell differentiation; Any process that modulates the frequency, rate or extent of pro-T cell differentiation. (Gene Ontology, GO_2000174))
PNPLA3 (triglyceride acyl-chain remodeling; Remodeling the acyl chains of triacylglycerol, through sequential deacylation and re-acylation reactions, to generate triacylglycerol containing different types of fatty acid acyl chains. (Gene Ontology, GO_0036153))
SYNPO (spine apparatus assembly)
ABCC5 (cGMP transport)
BASP1, PROX1, WT1 (positive regulation of heart growth; Any process that increases the rate or extent of heart growth. Heart growth is the increase in size or mass of the heart. (Gene Ontology, GO_0060421))
BMP4, PAX2, PAX8, SALL1, SIX2 (metanephric renal vesicle morphogenesis; The process in which the anatomical structures of the metanephric renal vesicle are generated and organized. The renal vesicle is the primordial structure of the metanephric nephron epithelium, and is formed by the condensation of mesenchymal cells. (Gene Ontology, GO_0072283))
CNTF, GRN, PTN, SCARF1 (positive regulation of neuron projection regeneration; Any process that activates or increases the frequency, rate or extent of neuron projection regeneration, the regrowth of neuronal processes such as axons or dendrites following their loss or damage. (Gene Ontology, GO_0070572))
SLC2A4 (white fat cell proliferation)
CCR6, PTPRC (DN2 thymocyte differentiation)
PBX3 (compartment pattern specification; The regionalization process in which embryonic segments are divided into compartments that will result in differences in cell differentiation. (Gene Ontology, GO_0007386))
CALCRL (cellular response to disaccharide stimulus; Any process that results in a change in state or activity of a cell (in terms of movement, secretion, enzyme production, gene expression, etc.) as a result of a disaccharide stimulus. (Gene Ontology, GO_0071324))
IGF1 (negative regulation of oocyte development; Any process that decreases the rate or extent of the process whose specific outcome is the progression of an oocyte over time, from initial commitment of the cell to its specific fate, to the fully functional differentiated cell. (Gene Ontology, GO_0060283))
MTRR (regulation of cystathionine beta-synthase activity)
DNAJC5, PLD1, RAB3B (regulation of synaptic vesicle cycle)
C1QTNF4, GFI1, RIPK1 (regulation of interleukin-6-mediated signaling pathway; Any process that modulates the rate, frequency or extent of the series of molecular events generated as a consequence of interleukin-6-mediated binding to a cell surface receptor. (Gene Ontology, GO_0070103))
FST, HPSE, NUMA1 (regulation of hair follicle development; Any process that modulates the frequency, rate or extent of hair follicle development. (Gene Ontology, GO_0051797))
G6PD (pentose biosynthetic process; The chemical reactions and pathways resulting in the formation of a pentose, any monosaccharide with a chain of five carbon atoms in the molecule. (Gene Ontology, GO_0019322))
CHGA, KIT, PIK3CD (mast cell migration; The movement of a mast cell within or between different tissues and organs of the body. (Gene Ontology, GO_0097531))
GDF1 (cellular response to mycotoxin; Any process that results in a change in state or activity of a cell (in terms of movement, secretion, enzyme production, gene expression, etc.) as a result of a mycotoxin stimulus. A mycotoxin is a toxic chemical substance produced by fungi. (Gene Ontology, GO_0036146))
CDA (cytosine metabolic process; The chemical reactions and pathways involving cytosine, 4-amino-2-hydroxypyrimidine, a pyrimidine derivative that is one of the five main bases found in nucleic acids; it occurs widely in cytidine derivatives. (Gene Ontology, GO_0019858))
NT5C1A (dGMP catabolic process)
